AKT phosphorylates targets in the nucleus
Homo sapiens, Harmonizome dataset Reactome Pathways 2014

Link: http://www.reactome.org/PathwayBrowser/#/R-HSA-198693
Set type: pathway

Genes (9):
NR4A1, CREB1, FOXO4, AKT3, AKT1, AKT2, RPS6KB2, FOXO3, FOXO1
